# response to ACE inhibitor

Organism: Homo sapiens
Source: Enrichr library DisGeNET
Set type: genes associated with a disease
Resource: https://www.disgenet.org

Genes (14):
ANKS1B, ASIC2, CLASP1, GYS2, KCNIP4, KCNMB2, KCNMB2-AS1, LINC00290, MBOAT1, NIBAN1, PDE11A, RBFOX3, SH2B1, TGFA
